Organism: Homo sapiens
Source: Enrichr library DisGeNET
Set type: genes associated with a disease
Resource: https://www.disgenet.org

Genes (18):
- ANXA6 (annexin A6)
- CAMK2A (calcium/calmodulin dependent protein kinase II alpha)
- CHD7 (chromodomain helicase DNA binding protein 7)
- CSNK2A1 (casein kinase 2 alpha 1)
- CUL3 (cullin 3)
- EDNRA (endothelin receptor type A)
- EFTUD2 (elongation factor Tu GTP binding domain containing 2)
- KBTBD8 (kelch repeat and BTB domain containing 8)
- NOLC1 (nucleolar and coiled-body phosphoprotein 1)
- NR3C1 (nuclear receptor subfamily 3 group C member 1)
- POLR1C (RNA polymerase I and III subunit C)
- POLR1D (RNA polymerase I and III subunit D)
- RPS14 (ribosomal protein S14)
- SLC6A7 (solute carrier family 6 member 7)
- SPARC (secreted protein acidic and cysteine rich)
- TCOF1 (treacle ribosome biogenesis factor 1)
- TP53 (tumor protein p53)
- WDR43 (WD repeat domain 43)

Set: Mandibulofacial Dysostosis
